Organism: Homo sapiens
Source: Harmonizome dataset GlyGen Glycosylated Proteins
Set type: glycan
Association: protein-ligand (chemical) associations curated from protein association studies
Measurement: association by literature curation

Genes (18):
- ACE2 (angiotensin converting enzyme 2)
- AFP (alpha fetoprotein)
- BACE1 (beta-secretase 1)
- CD40LG (CD40 ligand)
- CD59 (CD59 molecule (CD59 blood group))
- CELA3B (chymotrypsin like elastase 3B)
- F8 (coagulation factor VIII)
- IFNG (interferon gamma)
- IGHG1 (immunoglobulin heavy constant gamma 1 (G1m marker))
- IGHG2 (immunoglobulin heavy constant gamma 2 (G2m marker))
- IGHG3 (immunoglobulin heavy constant gamma 3 (G3m marker))
- IGHG4 (immunoglobulin heavy constant gamma 4 (G4m marker))
- PAEP (progestagen associated endometrial protein)
- PLG (plasminogen)
- PSAP (prosaposin)
- SIGLEC5 (sialic acid binding Ig like lectin 5)
- SIGLEC7 (sialic acid binding Ig like lectin 7)
- SIGLEC8 (sialic acid binding Ig like lectin 8)

Set: G80858MF
Link: https://glygen.org/glycan/G80858MF
